retromer, cargo-selective complex
Aspergillus nidulans FGSC A4, Gene Ontology annotations

The trimeric subcomplex of the retromer, believed to be closely associated with the membrane. This trimeric complex is responsible for recognizing and binding to cargo molecules. The complex comprises three Vps proteins in both yeast and mammalian cells: Vps35p, Vps29p, and Vps26p in yeast, and VPS35, VPS29 and VPS26A or VPS26B in mammals.

Identifier: GO:0030906
Synonyms: cargo-selective retromer subcomplex; retromer complex, inner shell; retromer CSC; retromer, cargo recognition complex; retromer, CRC
Parent terms: is a membrane protein complex; part of retromer complex
Aspect: cellular component
Evidence codes: IBA biological aspect of ancestor; IEA electronic annotation

Genes annotated directly (3):
- ANIA_01341 (retromer subunit VPS29): part of, IEA
- ANIA_04951 (retromer subunit VPS35): part of, IEA
- ANIA_03642 (retromer subunit PEP8): part of, IBA; IEA
